Disease: plasma cell neoplasm
Species: Rattus norvegicus
Database: Rat Genome Database disease ontology annotations
Description: A mature B-cell neoplasm that is composed of plasma cells.
Identifier: DOID:6536
Synonyms: plasma cell dyscrasia; plasma cell neoplasms; plasma cell tumour; plasmacytic tumor
Parent terms: is a mature B-cell neoplasm
Child terms with annotated genes: lymphoplasmacytic lymphoma (7); plasmacytoma (6); monoclonal gammopathy of uncertain significance (5); multiple myeloma (163)
Evidence codes: ISO sequence orthology

Genes annotated directly (1):
- Bcl2l1 (Bcl2-like 1): severity, ISO PMID:15725478

Further genes annotated to more specific terms (167):
Csf2, Ccnd1, Cbl, Kras, Mtrr, Il6, B2m, Gstp1, Nono, Ulk4, Bcl2, Pramex1, Alb, Pon1, Ephx1, Xrcc4, Cd40, Robo1, Lig4, Abcg2, Muc1, Bnip3, Aicda, Mcl1, RT1-CE16,
Apoe, Flt3lg, Ctla4, Rbbp8, Cdkn2c, Nefh, Csf3, Xpo5, Nfkbia, Hk1, Fat1, Cyp1a1, Tyms, Tp53, Gstt1, Ccnd3, Vegfa, Ythdf1, Fcgr2a, Ccnd2, Crbn, Tnfrsf13b, Recql4, Mthfr, Fcgr3a,
Pik3r2, Tert, Tcf3, Il1rn, Pf4, Notch2, Ace, Bcl2l10, Faslg, Eif1ax, Lrrc56, Fgg, Xrcc3, Tgfb1, Cfhr1, Hdac4, Tnf, Hras, Hfe, Bap1, Mir155, Rxra, Nqo1, Yy1, Igf2r,
Tnfsf8, Mir320a, Dis3, Dnmt3a, Tet2, Dsg2, Pml, Ccl2, Mir92a1, Aurka, Bard1, Irf8, Mst1r, Xdh, Cd46, Lats1, Nox1, Tnfrsf10b, Eng, Cdk4, Spp1, Mir27a, Mefv, Il1a, Parp1,
Btg1, Cd86, Nras, Icam1, Ercc2, Cd40lg, Hspb1, Ercc1, Il4r, Mir19a, H19, Braf, Mettl3, Bcorl1, Samhd1, Mga, Fto, Kmt2c, Yap1, Polr1g, Cyp2c6, Cxcr4, Ccn1, Il7r, Kdm5c,
Flt3, Mettl14, Maf, Sparc, Alkbh5, Erf, H1f4, Chi3l1, Sod2, Tnfrsf17, Nuak1, Met, Prmt5, Ranbp2, H3c1, Gstm1, Tfrc, Sh2b3, Atm, Tet3, Ncor2, Gpx1, Mtr, Mir17, Psors1c2,
Fgfr3, Cbx7, Pthlh, Arid4a, Rbp1, Cdkn2a, Nf1, Il10, Sgk1, Crebbp, Il1b, Chek2, Myd88, Gpx3, Runx1, Irf4, Xrcc5
